GRIN3B
Homo sapiens, miEAA, NPInter mature

microRNAs (35):
hsa-miR-34c-3p, hsa-miR-26a-2-3p, hsa-miR-599, hsa-miR-92b-3p, hsa-miR-199b-3p, hsa-miR-363-3p, hsa-miR-138-2-3p, hsa-miR-449b-3p, hsa-miR-493-3p, hsa-miR-34a-3p, hsa-miR-142-3p, hsa-miR-3149, hsa-miR-548g-3p, hsa-miR-26a-1-3p, hsa-miR-25-3p, hsa-miR-122-3p, hsa-miR-17-3p, hsa-miR-92a-1-5p, hsa-miR-33a-3p, hsa-miR-4302, hsa-miR-4289, hsa-miR-643, hsa-miR-302f, hsa-miR-367-3p, hsa-miR-449a,
hsa-miR-199a-3p, hsa-miR-106a-3p, hsa-miR-32-3p, hsa-miR-143-3p, hsa-miR-1283, hsa-miR-581, hsa-miR-3152-3p, hsa-miR-4280, hsa-miR-664a-3p, hsa-miR-1298-5p
